Organism: Macaca mulatta
Source: Gene Ontology annotations
Aspect: molecular function
Evidence codes: IEA electronic annotation

Genes annotated directly (4):
- SLC38A9 (solute carrier family 38 member 9): enables, IEA
- DCTN1 (dynactin subunit 1): contributes to, IEA
- RAB7A (RAB7A, member RAS oncogene family): contributes to, IEA
- OSBPL1A (oxysterol binding protein like 1A): enables, IEA

GO term: sterol sensor activity
Binding to and responding, e.g. by conformational change, to changes in the cellular level of a sterol.
Identifier: GO:0032935
Synonyms: sterol sensing activity
Parent terms: is a lipid sensor activity
